# abnormal lens vesicle development

Organism: Mus musculus
Source: Mouse Genome Informatics, Mammalian Phenotype annotations of single-gene genotypes

malformation or abnormal patterning of the ectodermal invagination that forms opposite the optic cup in the primordium of the lens of the eye

Genes whose perturbation gives this phenotype (13):
- Bmp7 (bone morphogenetic protein 7): Bmp7<tm1Kry>/Bmp7<tm1Kry> PMID:7590255; Bmp7<tm1.2Dgra>/Bmp7<tm1.2Dgra> PMID:19247966
- Cm (coloboma deletion region): Cm/+ PMID:7283170
- Foxe3 (forkhead box E3): Foxe3<dyl>/Foxe3<dyl> PMID:10652278
- Gje1 (gap junction protein, epsilon 1): Gje1<Mhdaaey12>/Gje1<Mhdaaey12> PMID:18385072
- Grip1 (glutamate receptor interacting protein 1): Grip1<eb>/Grip1<eb> PMID:10974668
- Maf (MAF bZIP transcription factor): Maf<tm1Gsb>/Maf<tm1Gsb> PMID:10603348
- Msx2 (msh homeobox 2): Msx2<tm1Rilm>/Msx2<tm1Rilm> PMID:22503753
- Mycn (Mycn proto-oncogene, bHLH transcription factor): Mycn<tm1Fwa>/Mycn<tm1Fwa> PMID:1459450
- Pax6 (paired box 6): Pax6<Sey>/Pax6<+> PMID:11481423; Pax6<Sey-Neu>/Pax6<+> PMID:12714618; Pax6<132-14Neu>/Pax6<+> PMID:7035547; 5 more
- Rab23 (RAB23, member RAS oncogene family): Rab23<opb>/Rab23<opb> PMID:7720556
- Sox1 (SRY (sex determining region Y)-box 1): Sox1<tm1Vep>/Sox1<tm1Vep> PMID:9512512; Sox1<tm2Vep>/Sox1<tm2Vep> PMID:15882093
- Tcm (total cataract with microphthalmia): Tcm/Tcm PMID:16104381
- Tfap2a (transcription factor AP-2, alpha): Tfap2a<tm1Will>/Tfap2a<tm1Will> PMID:9918694; Tfap2a<tm1Jae>/Tfap2a<tm1Jae> PMID:8622765

Further genes annotated to more specific terms (2):
- Mab21l1 (mab-21-like 1)
- Mab21l2 (mab-21-like 2)

Identifier: MP:0001292
Synonyms: lens vesicle development abnormalities
Parent terms: is a abnormal lens induction
Child terms with annotated genes: absent lens vesicle (3)
